Gene set: hemolytic-uremic syndrome
Species: Homo sapiens
Database: Harmonizome dataset DISEASES Text-mining Gene-Disease Association Evidence Scores
Description: Xref MGI. (Human Disease Ontology, DOID_12554)
Set type: disease
Association: gene-disease associations from automated text-mining of biomedical literature
Measurement: association by text-mining

Genes (122):
- ST8SIA2 (ST8 alpha-N-acetyl-neuraminide alpha-2,8-sialyltransferase 2)
- STX2 (syntaxin 2)
- STX1A (syntaxin 1A)
- CFH (complement factor H)
- ADAMTS13 (ADAM metallopeptidase with thrombospondin type 1 motif 13)
- CD46 (CD46 molecule)
- CFHR1 (complement factor H related 1)
- CFHR3 (complement factor H related 3)
- VWF (von Willebrand factor)
- A4GALT (alpha 1,4-galactosyltransferase (P1PK blood group))
- STX1B (syntaxin 1B)
- DGKE (diacylglycerol kinase epsilon)
- THBD (thrombomodulin)
- USE1 (unconventional SNARE in the ER 1)
- CFI (complement factor I)
- CFB (complement factor B)
- CFHR4 (complement factor H related 4)
- C5 (complement C5)
- HP (haptoglobin)
- HPR (haptoglobin-related protein)
- PIGA (phosphatidylinositol glycan anchor biosynthesis class A)
- B3GALNT1 (beta-1,3-N-acetylgalactosaminyltransferase 1 (Globoside blood group))
- KIRREL3-AS3 (KIRREL3 antisense RNA 3)
- TNF (tumor necrosis factor)
- C3 (complement C3)
- CABIN1 (calcineurin binding protein 1)
- C5AR1 (complement C5a receptor 1)
- CFHR2 (complement factor H related 2)
- F3 (coagulation factor III, tissue factor)
- B3GALT4 (beta-1,3-galactosyltransferase 4)
- CXCL8 (C-X-C motif chemokine ligand 8)
- CD79A (CD79a molecule)
- CFHR5 (complement factor H related 5)
- SAA1 (serum amyloid A1)
- MMACHC (metabolism of cobalamin associated C)
- FGB (fibrinogen beta chain)
- SUMF2 (sulfatase modifying factor 2)
- CD55 (CD55 molecule (Cromer blood group))
- VTI1B (vesicle transport through interaction with t-SNAREs 1B)
- SACK1H (scaffolding CK1 anchoring protein H)
- RNF112 (ring finger protein 112)
- FGFBP1 (fibroblast growth factor binding protein 1)
- DIABLO (diablo IAP-binding mitochondrial protein)
- UGCG (UDP-glucose ceramide glucosyltransferase)
- IL1B (interleukin 1 beta)
- FBXO3 (F-box protein 3)
- CD59 (CD59 molecule (CD59 blood group))
- SERPINC1 (serpin family C member 1)
- SIL1 (SIL1 nucleotide exchange factor)
- MARCHF8 (membrane associated ring-CH-type finger 8)
- AGBL4 (AGBL carboxypeptidase 4)
- F2 (coagulation factor II, thrombin)
- KIR2DL3 (killer cell immunoglobulin like receptor, two Ig domains and long cytoplasmic tail 3)
- NEU2 (neuraminidase 2)
- ATR (ATR checkpoint kinase)
- MUC3A (mucin 3A, cell surface associated)
- WIPF3 (WAS/WASL interacting protein family member 3)
- SDHAF1 (succinate dehydrogenase complex assembly factor 1)
- MGAT4C (MGAT4 family member C)
- PTGIR (prostaglandin I2 receptor)
- PLG (plasminogen)
- SELP (selectin P)
- MTHFD1 (methylenetetrahydrofolate dehydrogenase, cyclohydrolase and formyltetrahydrofolate synthetase 1)
- IL6 (interleukin 6)
- ACE (angiotensin I converting enzyme)
- TSPO (translocator protein)
- RBMS2 (RNA binding motif single stranded interacting protein 2)
- ALB (albumin)
- NPHS1 (NPHS1 adhesion molecule, nephrin)
- SELE (selectin E)
- TNFRSF4 (TNF receptor superfamily member 4)
- CR1 (complement C3b/C4b receptor 1 (Knops blood group))
- C3AR1 (complement C3a receptor 1)
- MTHFD1L (methylenetetrahydrofolate dehydrogenase (NADP+ dependent) 1 like)
- RBMS1 (RNA binding motif single stranded interacting protein 1)
- CCL2 (C-C motif chemokine ligand 2)
- APCS (amyloid P component, serum)
- HUS1 (HUS1 checkpoint clamp component)
- CRP (C-reactive protein)
- RPS3 (ribosomal protein S3)
- NCK1 (NCK adaptor protein 1)
- SH3BP5 (SH3 domain binding protein 5)
- PAK2 (p21 (RAC1) activated kinase 2)
- CASD1 (CAS1 domain sialic acid O acetyltransferase 1)
- KNL1 (kinetochore scaffold 1)
- PLAT (plasminogen activator, tissue type)
- JUN (Jun proto-oncogene, AP-1 transcription factor subunit)
- CLDN2 (claudin 2)
- CD22 (CD22 molecule)
- ANXA7 (annexin A7)
- C5AR2 (complement C5a receptor 2)
- IFNGR1 (interferon gamma receptor 1)
- RFXANK (regulatory factor X associated ankyrin containing protein)
- APEH (acylaminoacyl-peptide hydrolase)
- TMPRSS13 (transmembrane serine protease 13)
- CADM1 (cell adhesion molecule 1)
- ATP6AP1 (ATPase H+ transporting accessory protein 1)
- CDC27 (cell division cycle 27)
- CYGB (cytoglobin)
- GP1BA (glycoprotein Ib platelet subunit alpha)
- SLC6A6 (solute carrier family 6 member 6)
- CELA2A (chymotrypsin like elastase 2A)
- THBS1 (thrombospondin 1)
- F8 (coagulation factor VIII)
- IL4R (interleukin 4 receptor)
- IKBKB (inhibitor of nuclear factor kappa B kinase subunit beta)
- ICAM3 (intercellular adhesion molecule 3)
- AADACL3 (arylacetamide deacetylase like 3)
- ENGASE (endo-beta-N-acetylglucosaminidase)
- PLD1 (phospholipase D1)
- CTSA (cathepsin A)
- FTCD (formimidoyltransferase cyclodeaminase)
- CFP (complement factor properdin)
- LCN2 (lipocalin 2)
- HPX (hemopexin)
- ESPN (espin)
- NFKBIA (NFKB inhibitor alpha)
- TF (transferrin)
- ST6GALNAC1 (ST6 N-acetylgalactosaminide alpha-2,6-sialyltransferase 1)
- TRPC6 (transient receptor potential cation channel subfamily C member 6)
- AURKAIP1 (aurora kinase A interacting protein 1)
- WRAP73 (WD repeat containing, antisense to TP73)
